Organism: Homo sapiens
Source: miEAA, miRWalk GO mature

microRNAs (77):
hsa-miR-103a-3p, hsa-miR-193b-3p, hsa-miR-1229-3p, hsa-miR-132-3p, hsa-miR-423-3p, hsa-miR-215-5p, hsa-miR-192-5p, hsa-miR-940, hsa-miR-744-5p, hsa-let-7a-5p, hsa-miR-17-5p, hsa-miR-31-5p, hsa-miR-200b-3p, hsa-miR-24-3p, hsa-miR-93-3p, hsa-miR-186-5p, hsa-miR-339-5p, hsa-miR-31-3p, hsa-miR-28-5p, hsa-miR-149-5p, hsa-miR-320b, hsa-miR-3198, hsa-miR-155-5p, hsa-miR-124-3p, hsa-miR-197-3p,
hsa-miR-15a-3p, hsa-miR-92b-3p, hsa-miR-30e-5p, hsa-miR-30b-5p, hsa-miR-10a-5p, hsa-miR-1301-3p, hsa-miR-196a-5p, hsa-let-7b-5p, hsa-miR-320a-3p, hsa-miR-1260b, hsa-miR-550a-3p, hsa-miR-877-3p, hsa-miR-101-3p, hsa-miR-328-3p, hsa-miR-877-5p, hsa-miR-423-5p, hsa-miR-26a-5p, hsa-miR-652-3p, hsa-let-7f-5p, hsa-miR-7-5p, hsa-miR-361-5p, hsa-miR-331-3p, hsa-miR-98-5p, hsa-miR-93-5p, hsa-miR-16-5p,
hsa-miR-92a-3p, hsa-miR-1226-3p, hsa-miR-20a-3p, hsa-miR-629-3p, hsa-miR-340-5p, hsa-miR-99a-5p, hsa-miR-296-3p, hsa-miR-1-3p, hsa-miR-26b-5p, hsa-miR-324-5p, hsa-miR-125b-5p, hsa-miR-221-3p, hsa-miR-27b-3p, hsa-miR-106b-5p, hsa-miR-15b-5p, hsa-miR-34a-5p, hsa-miR-484, hsa-miR-615-3p, hsa-miR-183-5p, hsa-miR-106a-5p, hsa-miR-589-3p, hsa-miR-324-3p, hsa-miR-10b-5p, hsa-miR-151a-5p, hsa-miR-339-3p,
hsa-miR-421, hsa-miR-320c

microRNA set: GO0042645 mitochondrial nucleoid
